Organism: Homo sapiens
Source: CellMarker 2.0
Tissue: Epithelium
Condition: Early-onset colorectal cancer

Marker genes (1):
- SPINK4 (serine peptidase inhibitor Kazal type 4): experiment (PMID 32217638)

Cell type: Goblet cell, Epithelium, Early-onset colorectal cancer
Cell Ontology: CL:0000160
Papers: Organoid cultures of early-onset colorectal cancers reveal distinct and rare genetic profiles. Gut 2020 (PMID 32217638)
